glycyl-tRNA aminoacylation
Escherichia coli K-12, Gene Ontology annotations

The process of coupling glycine to glycyl-tRNA, catalyzed by glycyl-tRNA synthetase. The glycyll-tRNA synthetase is a class-II synthetase. The activated amino acid is transferred to the 3'-OH group of a glycine-accepting tRNA.

Identifier: GO:0006426
Parent terms: is a tRNA aminoacylation for protein translation
Aspect: biological process
Evidence codes: IDA direct assay; IEA electronic annotation

Genes annotated directly (2):
- glyQ (glycine--tRNA ligase subunit alpha): involved in, IDA PMID:6992865; IEA
- glyS (glycine--tRNA ligase): involved in, IDA PMID:6992865; IEA

Complexes and other annotated entities (1):
- Glycyl-tRNA synthetase complex: involved in, IDA PMID:6992865
